Organism: Homo sapiens
Source: Enrichr library DepMap CRISPR GeneDependency CellLines 2023
Set type: genes whose CRISPR knockout reduces the fitness of a cancer cell line
Resource: https://depmap.org/

Genes (238):
PLEKHM1, LAMTOR4, C3orf38, PPP2R2A, CEP131, NRDC, BLTP2, CCDC6, KIF18B, NCOA6, PRR7, HIPK1, ILK, UFL1, FOXO3, LGALS9B, TCERG1, TSC22D2, MMGT1, SLC25A38, LCMT1, KATNB1, FERMT2, TAF13, ATP5MC1,
MSL1, GZMH, TEAD1, SOWAHC, ZBTB7A, ARHGEF7, SETD1B, LGALS9, UBIAD1, CA7, KHSRP, OLFML3, ATP2C1, LLPH, PRDX1, MIEF2, SDC1, EPS8L3, DPM3, ASCC3, CIT, VPS54, THOC6, DPPA5, NFYA,
MLX, SPNS1, INTS14, RHOC, BIRC6, OR4K1, NRAS, SCAND1, ELOF1, DPM2, RRAGC, AGAP2, CHKA, ARHGEF28, KRTAP4-3, ZFX, SEPTIN2, DICER1, STAMBP, LCE3A, CRK, DUSP6, OR4C46, RCC1L, SCAF8,
YPEL1, GPAT2, EMC6, CA5A, GOLGA6L6, CCDC144A, ZBTB39, UBR5, UQCR10, RAB7A, NUTM2A, PIK3R4, PIGH, NCKAP1, BTBD17, BCAR3, OR4D9, RAPH1, SETD5, KCNA10, ADRM1, GSK3B, TLN1, OR4A5, VPS4A,
TADA2A, UBA6, TSHZ3, TIPARP, LYSMD1, MZT2A, ARL8B, PNRC2, CACNB3, PMVK, MANF, TBC1D28, ZNF217, KRAS, CERS2, FAM219A, ATP23, PDCD5, ZFP36L1, PDCD6IP, HYDIN, EPG5, LRRC37A3, ZNF593, XRCC2,
COASY, STK11, EMC2, RELA, BRI3, TAF4, TRIM61, HEMK2, RHOA, ERBIN, PKN2, RGP1, CSH2, FUBP1, SHOC2, RBM10, GOLGA8N, PPP6R3, ELMO2, H3-3B, RIC8A, RPE65, OR7G2, ZNF536, EPOP,
DDN, CRYGD, VPS52, COIL, GGT7, BTAF1, UCHL5, SEC62, TWF1, GOLGA8R, C17orf58, COG2, MARCHF6, SMARCA2, MARK2, OST4, ABHD11, ITGB5, VCL, CIAO2A, MPPE1, H1-2, COP1, KRT33A, HJV,
RHBDF2, CCDC137, UBE2S, SRRD, PRRC2A, KIFBP, LEMD2, EXOC8, EMC4, FURIN, RPP25L, LRRC37B, MIX23, BAP1, DLG5, KRTAP5-1, KDSR, ALG8, IDH3A, SPTSSA, RRAGA, BRK1, NFRKB, UFM1, NASP,
UBA5, ZNF143, WAC, CDH4, YAP1, RCOR1, NONO, CSDE1, RPRD2, CEP126, GCN1, H2AC8, SCNM1, H2BC3, SREBF1, CD5, POLQ, GATAD2A, PPP6C, ASH2L, EMC1, WDR73, USE1, PTK2, FAM76B,
GDPD5, AQP7, RCE1, ZC3H13, PXN, PTPN1, RBM15, PRDX2, FBXO42, ITGAV, POLR1G, CNOT9, GNAQ

Set: SW 1271
